Organism: Mus musculus
Source: miEAA, GO Annotations indirect mature

microRNAs (135):
mmu-miR-322-5p, mmu-miR-155-5p, mmu-miR-297b-5p, mmu-miR-466k, mmu-miR-3572-3p, mmu-miR-434-3p, mmu-miR-503-5p, mmu-miR-20a-5p, mmu-miR-466i-5p, mmu-miR-3473b, mmu-miR-298-5p, mmu-miR-1199-5p, mmu-miR-329-3p, mmu-miR-466f-3p, mmu-miR-380-3p, mmu-miR-330-5p, mmu-miR-675-3p, mmu-miR-5101, mmu-miR-3108-5p, mmu-miR-541-5p, mmu-miR-292a-5p, mmu-miR-706, mmu-miR-93-5p, mmu-miR-3102-3p, mmu-miR-3064-5p,
mmu-miR-3057-3p, mmu-miR-511-3p, mmu-miR-425-5p, mmu-miR-1195, mmu-miR-5119, mmu-miR-544-5p, mmu-miR-3472, mmu-miR-7a-5p, mmu-miR-687, mmu-miR-883a-5p, mmu-miR-295-3p, mmu-miR-2183, mmu-miR-466l-5p, mmu-miR-1192, mmu-miR-668-3p, mmu-miR-3073a-5p, mmu-miR-1a-3p, mmu-miR-16-5p, mmu-miR-20b-5p, mmu-miR-466d-5p, mmu-miR-132-3p, mmu-miR-15a-5p, mmu-miR-291a-3p, mmu-miR-1907, mmu-miR-495-3p,
mmu-miR-302d-3p, mmu-miR-290a-5p, mmu-miR-451a, mmu-miR-669b-5p, mmu-miR-302a-3p, mmu-miR-149-5p, mmu-miR-1933-3p, mmu-miR-669c-3p, mmu-miR-195a-5p, mmu-miR-3087-3p, mmu-miR-30e-5p, mmu-miR-15b-5p, mmu-miR-672-5p, mmu-miR-694, mmu-miR-466m-3p, mmu-miR-340-5p, mmu-miR-181a-5p, mmu-miR-302b-3p, mmu-miR-497a-5p, mmu-miR-1955-3p, mmu-miR-297a-5p, mmu-miR-466i-3p, mmu-miR-377-3p, mmu-miR-294-3p, mmu-miR-362-3p,
mmu-miR-34b-5p, mmu-miR-3058-5p, mmu-miR-34a-5p, mmu-miR-136-5p, mmu-miR-223-3p, mmu-miR-328-3p, mmu-miR-802-5p, mmu-miR-3097-3p, mmu-miR-3082-5p, mmu-miR-342-3p, mmu-miR-669f-3p, mmu-miR-3473c, mmu-miR-686, mmu-miR-3060-3p, mmu-miR-126a-5p, mmu-miR-759, mmu-miR-301b-3p, mmu-miR-717, mmu-miR-1903, mmu-miR-5120, mmu-miR-3089-5p, mmu-miR-335-3p, mmu-miR-466o-3p, mmu-miR-106b-5p, mmu-miR-804,
mmu-miR-3470b, mmu-miR-27a-5p, mmu-miR-324-3p, mmu-miR-7b-5p, mmu-miR-376b-3p, mmu-miR-106a-5p, mmu-miR-470-5p, mmu-miR-665-3p, mmu-miR-709, mmu-miR-467f, mmu-miR-3083-5p, mmu-miR-542-3p, mmu-miR-129-2-3p, mmu-miR-1264-3p, mmu-miR-9-5p, mmu-miR-876-5p, mmu-miR-466n-3p, mmu-miR-343, mmu-miR-1197-3p, mmu-miR-10b-5p, mmu-miR-155-3p, mmu-miR-129-1-3p, mmu-let-7b-5p, mmu-miR-3095-3p, mmu-miR-466q,
mmu-miR-22-3p, mmu-miR-677-5p, mmu-miR-3085-3p, mmu-miR-582-5p, mmu-miR-124-3p, mmu-miR-129-5p, mmu-miR-24-3p, mmu-miR-133a-3p, mmu-miR-297c-5p, mmu-miR-17-5p

microRNA set: cytoplasmic ribonucleoprotein granule (GO:0036464)
